Compound: LEVAMFETAMINE
Species: Homo sapiens
Database: Probes & Drugs

Targets (16):
- HTR1A (5-hydroxytryptamine receptor 1A): biochemical pActivity 5.16
- HTR7 (5-hydroxytryptamine receptor 7): biochemical pActivity 5.16
- SIGMAR1 (sigma receptor chaperone 1): biochemical pActivity 4.33
- HTR4 (5-hydroxytryptamine receptor 4): biochemical pActivity 5.16
- HTR2A (5-hydroxytryptamine receptor 2A): biochemical pActivity 5.16
- HTR2B (5-hydroxytryptamine receptor 2B): biochemical pActivity 5.16
- HTR2C (5-hydroxytryptamine receptor 2C): biochemical pActivity 5.16
- HTR3B (5-hydroxytryptamine receptor 3B): biochemical pActivity 5.16
- HTR6 (5-hydroxytryptamine receptor 6): biochemical pActivity 5.16
- TAAR1 (trace amine associated receptor 1): agonist, partial agonist; biochemical pActivity 6.4; cellular pActivity 5.96
- HTR1F (5-hydroxytryptamine receptor 1F): biochemical pActivity 5.16
- HTR1B (5-hydroxytryptamine receptor 1B): biochemical pActivity 5.16
- HTR1D (5-hydroxytryptamine receptor 1D): biochemical pActivity 5.16
- HTR5A (5-hydroxytryptamine receptor 5A): biochemical pActivity 5.16
- HTR5BP (5-hydroxytryptamine receptor 5B, pseudogene): biochemical pActivity 5.16
- HTR3A (5-hydroxytryptamine receptor 3A): biochemical pActivity 5.16
